box C/D snoRNP assembly
Homo sapiens, Gene Ontology annotations

The aggregation, arrangement and bonding together of proteins and a box C/D snoRNA to form a box C/D small nucleolar ribonucleoprotein (snoRNP) complex.

Identifier: GO:0000492
Synonyms: box C/D small nucleolar ribonucleoprotein complex assembly
Parent terms: is a small nucleolar ribonucleoprotein complex assembly
Aspect: biological process
Evidence codes: IBA biological aspect of ancestor; IDA direct assay; IEA electronic annotation; IMP mutant phenotype

Genes annotated directly (6):
- ZNHIT6 (zinc finger HIT-type containing 6): involved in, IMP PMID:17636026; IBA
- NOPCHAP1 (NOP protein chaperone 1): involved in, IMP PMID:33367824; IEA; IBA
- TAF9 (TATA-box binding protein associated factor 9): involved in, IDA PMID:17636026
- PIH1D1 (PIH1 domain containing 1): involved in, IMP PMID:17636026; IBA
- NUFIP1 (nuclear FMR1 interacting protein 1): involved in, IMP PMID:17636026; IBA
- SNU13 (small nuclear ribonucleoprotein 13): involved in, IEA

Genes annotated directly: involved in, IBA (4):
PIH1D2 RUVBL1 RUVBL2 ZNHIT3
